protein-glutamic acid ligase activity
Canis lupus familiaris, Gene Ontology annotations

Catalysis of the posttranslational transfer of one or more glutamate residues to a specific residue on a target protein.

Identifier: GO:0070739
Synonyms: protein glutamylase activity; protein-glutamate ligase activity
Parent terms: is a acid-amino acid ligase activity; is a catalytic activity, acting on a protein
Child terms with annotated genes: tubulin-glutamic acid ligase activity (10)
Aspect: molecular function
Evidence codes: IEA electronic annotation

Genes annotated directly (2):
- TTLL4 (tubulin tyrosine ligase like 4): enables, IEA
- TTLL6 (tubulin tyrosine ligase like 6): enables, IEA

Further genes annotated to more specific terms (8):
- LOC479047 (tubulin tyrosine ligase-like family, member 13)
- TPGS1 (tubulin polyglutamylase complex subunit 1)
- TTLL1 (TTL family tubulin polyglutamylase complex subunit L1)
- TTLL11 (tubulin tyrosine ligase like 11)
- TTLL2 (tubulin tyrosine ligase like 2)
- TTLL5 (tubulin tyrosine ligase like 5)
- TTLL7 (tubulin tyrosine ligase like 7)
- TTLL9 (tubulin tyrosine ligase like 9)
